Kinase: CDK18 (cyclin dependent kinase 18)
Species: Homo sapiens
Database: KEA3, mentha library
Content: binding partners from mentha

Interacting proteins (97):
- ACKR2 (atypical chemokine receptor 2)
- AK8 (adenylate kinase 8)
- APP (amyloid beta precursor protein)
- BAG6 (BAG cochaperone 6)
- BLZF1 (basic leucine zipper nuclear factor 1)
- CA4 (carbonic anhydrase 4)
- CBY1 (chibby 1, beta catenin antagonist)
- CBY2 (chibby family member 2)
- CCDC102B (coiled-coil domain containing 102B)
- CCDC125 (coiled-coil domain containing 125)
- CCDC85B (coiled-coil domain containing 85B)
- CCDC88B (coiled-coil and HOOK domain protein 88B)
- CCNDBP1 (cyclin D1 binding protein 1)
- CCNK (cyclin K)
- CDC37 (cell division cycle 37, HSP90 cochaperone)
- CDK15 (cyclin dependent kinase 15)
- CDK16 (cyclin dependent kinase 16)
- CDK5 (cyclin dependent kinase 5)
- CEP76 (centrosomal protein 76)
- CTSB (cathepsin B)
- DNLZ (DNL-type zinc finger)
- DUSP7 (dual specificity phosphatase 7)
- EEF2 (eukaryotic translation elongation factor 2)
- EIF3I (eukaryotic translation initiation factor 3 subunit I)
- EYA2 (EYA transcriptional coactivator and phosphatase 2)
- FAAP100 (FA core complex associated protein 100)
- FGR (FGR proto-oncogene, Src family tyrosine kinase)
- FKBP5 (FKBP prolyl isomerase 5)
- FSD2 (fibronectin type III and SPRY domain containing 2)
- FUBP3 (far upstream element binding protein 3)
- FXR1 (FMR1 autosomal homolog 1)
- GNB4 (G protein subunit beta 4)
- GOLGA2 (golgin A2)
- GORASP2 (golgi reassembly stacking protein 2)
- HAP1 (huntingtin associated protein 1)
- HMBOX1 (homeobox containing 1)
- HOMER3 (homer scaffold protein 3)
- HOOK2 (hook microtubule tethering protein 2)
- HSP90AA1 (heat shock protein 90 alpha family class A member 1)
- HSP90AB1 (heat shock protein 90 alpha family class B member 1)
- INCA1 (inhibitor of CDK, cyclin A1 interacting protein 1)
- KATNAL1 (katanin catalytic subunit A1 like 1)
- KIFC3 (kinesin family member C3)
- KRT15 (keratin 15)
- KRT16 (keratin 16)
- KRT31 (keratin 31)
- KRT34 (keratin 34)
- KRT40 (keratin 40)
- KRT75 (keratin 75)
- KRT86 (keratin 86)
- LARP4B (La ribonucleoprotein 4B)
- LZTS2 (leucine zipper tumor suppressor 2)
- MAD1L1 (mitotic arrest deficient 1 like 1)
- MAGED2 (MAGE family member D2)
- MASTL (microtubule associated serine/threonine kinase like)
- MID2 (midline 2)
- MIPOL1 (mirror-image polydactyly 1)
- MTA2 (metastasis associated 1 family member 2)
- MTR (5-methyltetrahydrofolate-homocysteine methyltransferase)
- MTUS2 (microtubule associated scaffold protein 2)
- NSRP1 (nuclear speckle splicing regulatory protein 1)
- NTPCR (nucleoside-triphosphatase, cancer-related)
- P3H1 (prolyl 3-hydroxylase 1)
- PNMA1 (PNMA family member 1)
- PPFIA1 (PPFI scaffold protein A1)
- PPP2CB (protein phosphatase 2 catalytic subunit beta)
- PPP5C (protein phosphatase 5 catalytic subunit)
- RAB3IP (RAB3A interacting protein)
- RABEP1 (rabaptin, RAB GTPase binding effector protein 1)
- RBM4 (RNA binding motif protein 4)
- REL (REL proto-oncogene, NF-kB subunit)
- RPL37A (ribosomal protein L37a)
- SEC23A (SEC23 homolog A, COPII component)
- SEC24D (SEC24 homolog D, COPII component)
- SFXN2 (sideroflexin 2)
- STUB1 (STIP1 homology and U-box containing protein 1)
- TRAF1 (TNF receptor associated factor 1)
- TRAF2 (TNF receptor associated factor 2)
- TRIM27 (tripartite motif containing 27)
- TRIM50 (tripartite motif containing 50)
- TRIM54 (tripartite motif containing 54)
- TRPS1 (transcriptional repressor GATA binding 1)
- TSGA10 (testis specific 10)
- TTC23 (tetratricopeptide repeat domain 23)
- TTC29 (tetratricopeptide repeat domain 29)
- UBL4A (ubiquitin like 4A)
- VPS28 (VPS28 subunit of ESCRT-I)
- VPS52 (VPS52 subunit of GARP complex)
- YWHAB (tyrosine 3-monooxygenase/tryptophan 5-monooxygenase activation protein beta)
- YWHAE (tyrosine 3-monooxygenase/tryptophan 5-monooxygenase activation protein epsilon)
- YWHAH (tyrosine 3-monooxygenase/tryptophan 5-monooxygenase activation protein eta)
- YWHAQ (tyrosine 3-monooxygenase/tryptophan 5-monooxygenase activation protein theta)
- YWHAZ (tyrosine 3-monooxygenase/tryptophan 5-monooxygenase activation protein zeta)
- ZNF426 (zinc finger protein 426)
- ZNF438 (zinc finger protein 438)
- ZNF774 (zinc finger protein 774)
- ZRANB1 (zinc finger RANBP2-type containing 1)
